# TG(16:0/18:4(6Z,9Z,12Z,15Z)/20:3(5Z,8Z,11Z))

Organism: Homo sapiens
Source: Harmonizome dataset HMDB Metabolites of Enzymes
Set type: metabolite
Association: protein-metabolite associations by manual literature curation
Measurement: association by literature curation

Genes (34):
- PNPLA3 (patatin like domain 3, 1-acylglycerol-3-phosphate O-acyltransferase)
- MTTP (microsomal triglyceride transfer protein)
- P4HB (prolyl 4-hydroxylase subunit beta)
- PNPLA4 (patatin like domain 4, phospholipase and triacylglycerol lipase)
- MOGAT3 (monoacylglycerol O-acyltransferase 3)
- APOC3 (apolipoprotein C3)
- APOA5 (apolipoprotein A5)
- PNLIP (pancreatic lipase)
- CEL (carboxyl ester lipase)
- LIPA (lipase A, lysosomal acid type)
- LIPF (lipase F, gastric type)
- DGAT2 (diacylglycerol O-acyltransferase 2)
- CETP (cholesteryl ester transfer protein)
- APOE (apolipoprotein E)
- MOGAT2 (monoacylglycerol O-acyltransferase 2)
- APOA1 (apolipoprotein A1)
- SLC27A1 (solute carrier family 27 member 1)
- LPL (lipoprotein lipase)
- MOGAT1 (monoacylglycerol O-acyltransferase 1)
- LIPE (lipase E, hormone sensitive type)
- APOA4 (apolipoprotein A4)
- PNLIPRP2 (pancreatic lipase related protein 2 (gene/pseudogene))
- CPT1A (carnitine palmitoyltransferase 1A)
- APOB (apolipoprotein B)
- LIPG (lipase G, endothelial type)
- PLB1 (phospholipase B1)
- LIPC (lipase C, hepatic type)
- PNLIPRP1 (pancreatic lipase related protein 1)
- CES1 (carboxylesterase 1)
- CPT1B (carnitine palmitoyltransferase 1B)
- MGLL (monoglyceride lipase)
- CD36 (CD36 molecule (CD36 blood group))
- DGAT1 (diacylglycerol O-acyltransferase 1)
- CPT2 (carnitine palmitoyltransferase 2)

Link: http://www.hmdb.ca/metabolites/HMDB44511
